# positive regulation of fast-twitch skeletal muscle fiber contraction (GO:0031448)

Organism: Mus musculus
Source: miEAA, GO Annotations indirect mature

microRNAs (4):
- mmu-miR-3090-3p
- mmu-miR-3473c
- mmu-miR-509-5p
- mmu-miR-1894-5p
